# 3MC syndrome 3

Organism: Rattus norvegicus
Source: Alliance of Genome Resources disease annotations
Evidence codes: IEA electronic annotation

A 3MC syndrome that has material basis in a compound heterozygous mutation in the COLEC10 gene on chromosome 8q24.

Associated genes (1):
- Colec10 (collectin subfamily member 10): implicated via orthology, IEA based on COLEC10 (Hsa)

Identifier: DOID:0060577
Synonyms: 3MC3; COLEC10-RELATED CONDITION; facial clefting syndrome, Gypsy type; Malpuech facial clefting syndrome; Malpuech syndrome
Parent terms: is a 3MC syndrome; is a congenital heart disease; is a Developmental Disabilities
